Organism: Homo sapiens
Source: Enrichr library TargetScan microRNA 2017
Set type: predicted targets of a microRNA
Resource: http://www.targetscan.org/

Genes (153):
SAMD12, SLC15A4, MCTS1, CRACDL, RNF182, SPON1, PMM1, UBQLN2, GATAD2B, GNA13, OPA3, ITIH5, KCMF1, EFHD2, OGA, TMEM40, TOM1, UNC119B, SDC2, PTGR3, PCDH7, UBE2Q1, AKAP13, ZNF470, SLC41A2,
MAGIX, LYNX1, PLK2, SERPINB13, ZNF784, QDPR, FERMT1, DIP2C, TRAF7, CKMT2, CTSB, TELO2, GOLPH3, ARK2C, TRMT9B, KANK2, SPART, PARP16, MICAL3, EMILIN3, LARP6, F8A1, PIK3R2, B4GALT4, CDKN2AIP,
FRS2, LNPK, SIRAL2, RHOU, HIP1, ZNF813, KAZN, BCL2, PKD2, ALG10B, FBXO33, PBLD, TRPC4AP, IGF1R, ARL8A, FOXO3, CNKSR2, ADAM9, CAMSAP1, PHF21B, PARVA, KBTBD8, PLA2G12A, SRSF11, EP400,
PLXNB2, ZBTB35, RGS3, LRP6, ARSA, SMOC2, TTC22, ZNF709, NUAK1, SDE2, MMGT1, AGPAT3, C5orf47, THAP6, PKD1L1, JADE2, TMEM132B, ARAP2, NFASC, SOX21, CRK, ATG7, IRS2, EVI5, RPL27A,
TNFRSF10B, BCLAF3, LPAR2, PIK3CD, ZNF219, SLC7A5, ORMDL3, C2orf69, HERPUD1, TSC1, PEX5, ANTXR2, CNP, SLC12A3, VPS53, MAP3K13, NANOS1, CHST3, PPP3CB, ARMCX1, ZNF611, STX12, KIAA1755, GALNT12, LINC02693,
CHST6, APOA5, SPRED1, BICD2, IRS1, AIPL1, KCNJ1, SEMA4D, FBXL2, IGSF9B, EGFL7, IL21R, AMMECR1L, PHOSPHO1, PTPN9, AGAP2, KLHL3, SLC7A8, LARGE1, DFFB, ATG2B, NR2F2, HEPACAM, PTPN18, L2HGDH,
ERAP1, SOX2, MGRN1

Set: hsa-miR-126
